Organism: Homo sapiens
Source: miEAA, miRTarBase mature

microRNAs (1):
- hsa-miR-335-5p

microRNA set: YPEL5
